# ASCL1 (achaete-scute family bHLH transcription factor 1) (part 5 of 6)

Organism: Homo sapiens
Source: GTRD 20.06
Method: at least one ChIP-seq meta-cluster of the factor in the promoter, -1000 to +100 bp from the transcription start site

Bound genes, continued:
ENSG00000228737, ANKDD1A, LOC389602, ENSG00000248406, ENSG00000235501, PAPPA2, ANKS3, AC118755.2, AC001226.1, RUVBL1, CTSO, AL359317.1, FBXL2, RPL22L1, GTF3C6, RNA5SP152, KPNA6, MYLIP, PRR18, TMEM17, ZCCHC14, LELP1, ENSG00000276940, BMP7, RBM25,
TG, GALNTL6, YARS1, EVA1A, ENSG00000233483, DAO, ERGIC1, LOC100506474, LACTB2, APPL2, THUMPD3-AS1, ZNF767P, WDFY4, LOC112267969, RIC3, CENPH, LINC02509, SLC27A4, TMEM165, HTT, ENSG00000214832, DCC, RN7SL192P, RNF7, RBFOX3,
CMC2, C1QBP, PRDM9, POLD1, ENSG00000230641, MSL3, KLC2, SPECC1, LINC00662, PRKCI, ATF2, STIMATE-MUSTN1, IMPDH1, COBL, QRICH1, ENSG00000266086, NUP93, NHP2, HUS1, RNU6-675P, ZNF138, ENSG00000236456, ENSG00000221879, AC025034.1, KCMF1,
DUSP13B, SLAMF7, LINC02293, DYRK3-AS1, TEN1, DSG2, AC114488.3, AQP1, RNASE8, ZNF511-PRAP1, ASTE1, DERA, MAB21L4, ZFAND6, WEE2, CTB-30L5.1, COA7, CCDC88C, AC012070.1, LINC01733, ELSPBP1, ITIH1, AKR1A1, TRIM65, WFDC3,
AL110292.1, CKAP2, CNOT1, MIR33B, DGLUCY, ENSG00000258813, YKT6, CCNP, ENSG00000267426, ABCD2, SYVN1, ZNF626, TMCO6, MUC12, LINC00320, ENSG00000253784, EFCAB11, TAF12, ENSG00000225513, BBS12, TMEM266-AS1, TMEM87B, ACSS3, CDH3, CEP72,
ILF3-DT, EIF2AK3, TIE1, AL157888.1, AC243547.2, RN7SL558P, TRIP4, AC092611.3, ENSG00000266920, ID3, KRTAP4-5, CACYBP, ENSG00000253379, KDM3B, PIGL, HERC3, ETFBKMT, ITIH5, DNAAF5, SLITRK4, SART3, SMIM23, ZNF195, PTRHD1, KIF14,
MTND6P4, KLF9, AP000424.2, GNAZ, MCRIP1, RPS8, AC092620.2, ANKRD18B, LOC105375844, CIPC, C4orf50, ENSG00000220745, OR10K2, DNAI1, HEY2-AS1, MST1R, OR2A5, RBM5, SPNS2, ENSG00000273084, ENSG00000231980, DLG4, MIR3976HG, SOCS5P2, NRDC,
ENSG00000188850, BDKRB1, ENSG00000232259, DAB2IP, MRPL53, SBNO2, PTRH1, OSBPL1A, NABP2, LOC124900199, DSTN, STK33, AQR, RPS14P6, RPL26P5, ENSG00000248708, PPP1R9A, ENSG00000261514, SMG1, NDUFA1, CDYL2, AC011468.3, RNF212B, EVI5L, ENSG00000280438,
PBX3, LOC124904710, ZNF414, SPRR2A, ARHGAP32, PCDHGB4, ENSG00000240766, GRIN2A, PHYHIPL, RBM39, UBE2O, CSRNP2, LOC105372430, GPR148, RNU6-152P, TRMT6, CADM2, PAH, H2AC11, PCK2, CIMIP1, RAPGEF1, RPN2, RIIAD1, ENSG00000269921,
AC016027.1, STARD8, RPS13, RFESD, RPL38, TBC1D10A, C5orf63, PALM2AKAP2-AS1, HAS2-AS1, ZSCAN5C, STYXL2, RPUSD3, ZMYND8, AC069234.2, MYH14, ENSG00000188280, LOC105370993, SERINC4, AC009505.1, CCDC154, ZNF559, NAGK, PLXNA1, MAP4K3-DT, PTPRN,
MIR557, LOC100422188, ZCCHC2, FASTKD2, MRPS21, GRSF1, LRRC8C-DT, HMGB3P29, ATP10B, LOC105371899, OR14L1, PDZK1, CPD, OSBPL10-AS1, RSBN1, NSUN3, AC002094.4, PICK1, AGL, AC055716.3, ZNF706, SMG9, EIF2S1, TMEM182, FAM174A-DT,
SRD5A3, DAPP1, DCST1-AS1, RPH3A, LPIN1, ZNF528, DHRS3, ENSG00000282278, ZNF26, ENSG00000257221, SNHG8, RTN4, MT-ATP8, PUM2, ZNF337, MAPK8IP1, INTS6, CPSF3, EFCAB6, RPL9P18, MIR1286, AC079248.1, SELP, TAC4, AC009560.1,
LTN1, SLC8A1, ITFG1, AC010745.4, CYP4F3, CEBPB, MED10, IL19, ZNF444, ENSG00000239510, LIPG, THOP1, CRYBG2, ATP6V0A2, LOC124901449, RN7SKP299, PDGFA-DT, ENSG00000265798, ZNF407-AS1, STT3B, SEC13, P2RY1, ENSG00000280180, AC020659.2, AC087289.5,
PXDNL, ENSG00000229758, KMT2C, RNU6-19P, SCG5, MIR600HG, AC105137.2, MGRN1, B3GNT5, MEGF11, GNS, AC134312.6, USP29, ENSG00000256566, WASHC2A, FGD6, UCHL5, ENC1, HSP90AA1, MTUS1, SLC18A1, ENSG00000235647, ZYX, WDR45B, DLGAP5,
MCM3, PTPRE, ENSG00000248969, CPAMD8, AGAP1, ENSG00000267653, SNORA80B, CHMP1A, ATP6V0E2, WWC2, ENSG00000257296, STRBP, ENSG00000237945, SNORA14B, FAM229A, TSPAN8, ENSG00000233044, RPS15AP16, GGPS1, LCK, PNPLA1, ADM, BLZF1, RNU5E-7P, CRLS1,
TMEM234, LOC284788, RASGRP2, REEP3, ZNF565, NINJ1, AHSA2P, KRABD5, ASPH, PHLDB2, PON2, KCNMA1, AC009097.4, TMC1, GSDMB, PRKD3-DT, LINC03013, UBL5, ENSG00000232104, PARP15, IGFLR1, ZNF432, TMEM45A, TRMT61A, LINC02159,
ABCB10, DIP2B, GAD2, AKAP11, ENSG00000259609, MGLL, AC245014.3, MIR1226, RNU1-61P, AC027801.3, ZNF649-AS1, MTND2P28, RPL41, TNFSF13, ENSG00000260093, ARHGEF10, POPDC1, CELP, AC092468.1, LPXN, NFKB2, ENSG00000224358, ATP13A4, MARVELD1, GEM,
NABP1, CDKL1, CDCP2, CWH43, CDH26, ENSG00000227371, ENSG00000260395, MIR101-2, PGLYRP3, AC000035.1, ENSG00000249577, EXD3, CFAP46, HNRNPD, PPP4R4, MALAT1, GPX2, PCYT1A, FGD5-AS1, SNORD38D, CCDC85B, PPP1R37, PXN, CISD3, COQ10A,
ARMH1, UBE2D3P3, LOC101927661, RAB11FIP1, KLHDC9, LOC124900263, AC100843.1, DDX11L10, EXOSC4, COMMD3, PARP4, ENSG00000253975, SOD2, RPS24, CCDC144NL, KEAP1, FBXW4, PADI2, PRMT1, GSK3A, SMARCE1, VWA7, ENSG00000253582, ZNF143, MISP3,
RN7SKP175, G0S2, ANXA2R, CR559946.2, NMD3, ENSG00000233854, OR4A47, DDX18, CLDN11, CD207, TAF1B, RAB18, ENSG00000280744, HSPE1-MOB4, SPOCK3, ENSG00000181222, LOC124905258, KDM4A, ENSG00000254860, FIG4, CATSPERE, DCXR-DT, ASGR1, AC067960.1, BAIAP3,
TMEM128, EML3, PKNOX2, SLC35D4, ENSG00000275381, TUNAR, NR2F2-AS1, CHRM3, RMI1, UQCRC2, AL162713.1, AC079610.2, LINC02777, ENSG00000250546, BAZ2B, KHDRBS2, RN7SL503P, SMAD3, EXTL3-AS1, MT-ND3, ST20-MTHFS, ARFRP1, ENSG00000267852, AC128709.3, NDUFC1,
AC022201.2, RPP38, SF3B4, CRIPTO, GPCPD1, UNK, LRRC28, RLIMP3, AP003717.1, RPL13A, LOC100506869, RPS3A, CNOT4, LOC124900435, SNORA48, ENSG00000224321, ARK2N, DMAC2L, GTF2IP4, AC005757.1, TAGAP-AS1, ATPSCKMT, ACP2, LOC101927608, KCNN2,
AOC2, ALG5, SNRPG, ENSG00000259580, ANKRD65, GFOD3P, SNAP91, MUC1, OPRM1, CELA2B, GCFC2, ENSG00000251778, AC004771.3, OR5B15P, SPATC1, TRAPPC2L, AANAT, DGKQ, USP5, DLL4, CDC40, RNF139, PPP2R3C, NKX2-1, MRPL44,
TCOF1, NUTM1, ENSG00000237980, AC092794.2, TMEM70, RSAD2, ZNF84, ZFHX4-AS1, H2BC21, RPS29, PLOD3, ENSG00000220804, KPTN, DNAAF10, ENSG00000279138, NAMPT-AS1, LRRC75B, AC005355.1, ENSG00000266153, LOC105373346, LAMB2, USP3-AS1, TRAPPC6B, ANAPC16, CKS1B,
ZNF470, IQCH-AS1, DNAH2, DENND4B, ENSG00000216285, ENSG00000236255, JAK2, ZNF175, ENSG00000253445, AKAP9, RANGRF, RAD51B, POLD4, RNU7-2P, ENSG00000247324, HILPDA, PGF, MIR4521, ENSG00000259950, NCOA2, AL358115.1, NR4A2, ALDH5A1, PLD5, MTATP6P10,
NUDC, ENSG00000225355, LOC105369515, ISY1-RAB43, ANKRD17, ENSG00000271361, AC004946.1, AC040963.1, BCAT2, GDF1, SNTA1, PGBD5, PHF20L1, DTX3L, AC073525.1, ENSG00000271349, C14orf119, POU2F2, MIR210, GPBP1L1, LOC107986822, GID4, AF111169.3, AC015967.1, ABLIM2,
SLC25A11, ENSG00000249755, MTCO2P12, TLCD1, ZNF41, FANCA, PRR11, ENSG00000246451, TIMM50, ZNF839, CFAP251, ITGB1, ALOX15, LIPT2, ENSG00000271490, ABCC2, PARD6B, LINC00862, CRIPT, SPN, RAB6C-AS1, AC025437.5, SLC2A7, ZBTB7C, ZNF609,
ASAH1, ZNF546, ENSG00000272617, ENSG00000259242, ENAM, PPME1, CAPN13, ZNF714, IGFBP6, KANK4, CLN5, NOXA1, CACNB2, MCRIP2, SAXO2, APBA1, GBX2-AS1, ENSG00000279161, ENSG00000187172, PDGFB, LOC102723701, PPIL2, ZNF784, EPB41, TRIM16L,
RN7SK, KCNH4, ENSG00000249203, TXNDC12, SLC6A17-AS1, AC079598.1, NDUFA8, UBE4B, AC012181.2, PPAN, SPINK9, ENSG00000260493, ENSG00000248275, COG6, ENSG00000271526, VPS37C, DACT3-AS1, AL136181.1, KRTAP5-5, ENSG00000258017, KBTBD6-DT, SULT1A1, MTOR, FOXN3, HERC1,
METTL1, ENSG00000206417, GLMN, CFAP20DC, MLF1-DT, ENSG00000251234, MCM2, CLCNKB, LATS2, RPS27L, ENSG00000270209, TENM2, ENSG00000227779, AASDH, LMCD1, ENSG00000280375, LINC00922, TLK1, AL513324.1, MED31, RNU6-1112P, IRF2BP2, CCDC183, ZCWPW1, ENSG00000267480,
SKIL, LSM2, EBNA1BP2, SLC39A3, PRR23C, TXNL1P1, ZNF708, FBXL5, PDZRN3, LINC01322, UTS2B, LSP1P4, ENSG00000274823, ENSG00000224460, ENSG00000219993, SLC4A9, ENSG00000188765, MIR7111, AARS1, MPPE1, SNHG28, EIF2B1, ENSG00000280449, DYRK2, AC019197.1,
ENSG00000229560, MRPL45, ENSG00000278180, MAP2K2, EYA2-AS1, PAK5, RHOA, FDPS, KRTAP1-3, AC073046.1, EGFLAM-AS5, ERLIN2, LINC01270, CKAP2LP1, ZNF570, AC009292.2, AC021736.1, GPRC5B, NLRP10, DSPP, ENSG00000260109, FAM111B, RGL1, GFPT1, FERMT2,
HERC4, CHUK, C5, ENSG00000272645, GSTM2, EPYC, RFC3, ENSG00000279010, NDUFAF5, TMA7B, ALDH1L1, PHLPP1, DSCAML1, ENSG00000257135, LINC01562, SSTR5, GDAP1L1, PADI6, SKIC8, RTL5, ZNF385B, SNAI2, ENSG00000260678, EXOSC6, PAK1,
CLLU1, NTM, ENSG00000196741, CCL24, HGSNAT, ENSG00000226435, CXXC1, FAM163B, SNORD26, PCSK6, DACT1, ENSG00000251619, MAP2K6, PTBP1, AC125611.3, FKBP3, RECQL5, ENSG00000204183, MIR378D2HG, BNIPL, FNTA, BMP8A, JUP, CRTAC1, MIR548H1,
ZBTB44, CDK5R1, ANKHD1, RALGAPA2, FBXO25, TIMM44, RPS19, SEMA5B, RNY4, RNY3P14, AREG, ENSG00000272407, AP005131.2, IP6K2, ZDHHC14, ENSG00000248693, HAGH, RNU7-13P, FHDC1, MIR7153, UBE2CP2, CADPS2, EPHA10, RUSF1-DT, ENSG00000214823,
ENSG00000232352, ENSG00000235042, TXNL4A, ACP1, LOC101927609, ENSG00000253172, SBNO1-AS1, SULF2, PLEKHM1P1, ROCK2, CYB5R2, TUT4, TRANK1, PDGFD, CFAP73, AC080013.5, SACK1H, MAFA, AL008718.2, ENSG00000234311, HCG20, HNF4A, ENSG00000231703, FZD1, S100A2,
ERC2, NSFL1C, ZNF83, AC009630.2, DNAJB13, LINC02391, ZNF597, SOCS3, ARHGEF2-AS1, CCDC38, BMPER, MGAT5B, GALR1, NACAD, PTGR3, ENSG00000260702, CAAP1, POLR2H, MLH3, SOD1, FA2H, RRAGC, RWDD3, SRI, PLPP7,
ENSG00000267750, NFAT5, ENSG00000255111, SRPK1, FGL2, SAT2, KRTAP10-10, DBNL, KMT2A, ACOT7, SPHK2, RIC3-DT, EPC1, AGT, ENSG00000233492, MMP26, SACK1B, LINC01833, MIR4783, NSUN7, TCTA, ENSG00000225138, COQ5, ENSG00000237661, LNCARSR,
CSRP2, IRF2BPL, GPR180, RPL9P19, HSD17B14, PNMA8C, AKAP10, AC026688.2, ACACA, LGR5, CYB561D1, ENSG00000253677, VILL, C19orf48P, ENSG00000234509, RNF34, ENSG00000267748, MLF2, OR2D3, ENSG00000236107, ENSG00000260159, POLR3E, TMBIM1, NGRNP4, SLC16A7,
PRR5-ARHGAP8, AL683887.1, LOC101929470, AC012467.1, TPK1, RNU1-94P, SEMA6A, C1orf232, LINC03007, TUBA1A, CACNA2D1, ZDHHC24, GPBAR1, ENSG00000170919, ENSG00000233975, ZFX-AS1, CSK, SH3BP1, METTL25, ASPSCR1, RARS1, TRBJ1-6, FHIP1A, ENSG00000274693, TVP23C-CDRT4,
ANXA1, HSD17B8, HDLBP, AL358933.1, AC005100.1, LINC00471, GMFB, VIPR1, HMOX1, RPL21P131, HDAC4, CMIP, SRP54, TFIP11, AC073263.2, WDR6, S100PBP, AC007036.3, LINC01109, LINC00847, ENSG00000273812, ATG13, PSMD2, PARP3, RN7SKP55,
ENSG00000229388, TWSG1, NTAN1, RNA5SP167, CBFA2T2, BCKDK, CMARR, NT5DC3, SGSM3, LOC101928952, TRPV3, ENSG00000204060, GTF2IRD1P1, ACVRL1, DENND3-AS1, LINC02404, AC005786.2, AC004461.2, VPS35L, AC018653.3, SPINK5, ENSG00000259409, TYK2, LINC00616, NPEPPS,
DEFB122, DCUN1D2, RAPGEF4, P4HA1, ATP2B2, MROH2B, METTL22, CLIP2, SVOPL, SLC9B1, ENSG00000261588, BUD13, TXNDC5, LOC100130602, FHL1, RADIL, CXCR4, AP000350.5, RPL3P11, AC021231.1, GDF5, ZNF836, RRP9, AL137078.2, MTERF4,
NKPD1, OSGEPL1-AS1, ING1, GCHFR, CRYBA2, MYCBP2-AS1, ENSG00000225741, TRAV3, NEXN, ARPC5, ERMARD, BNIP3P34, ENSG00000260104, SELL, FDXR, AP3M2, ZNF429, OCLN, TEP1, ENSG00000257808, MIR193BHG, ENSG00000281721, ABHD16A, PRAG1, TLDC2,
MCM3AP-AS1, NUF2, ENSG00000258653, TRPC1, LINC01635, AC010605.1, LRRC36, CHMP1B, ENSG00000269388, RNA5SP404, EML2, ZFYVE1, AC067750.1, PSMC3, KLHDC3, CCDC25, ZBTB25, EIF2AK1, SIRT6, OBSL1, ENSG00000219608, HSPB1, MAP3K12, UBE2Q1, AC015819.2,
LOC100422317, CD164, BHLHE41, BTNL8, H3P34, RN7SL563P, OGFOD1, SRRM5, AC091173.1, MIR4513, AL157813.1, DIRC3, OPRL1, ATRAID, NPRL2, ARMC7, NQO1-DT, UNC45A, MYL6B-AS1, AC090753.1, GLUD1P2, AP1S3, ENSG00000229840, FMC1-LUC7L2, NAV3,
ADCY5, KAZALD1-DT, RPL23AP77, DBI, LINC02611, GPATCH2L, ALKBH2, TM9SF1, LNX1, PNO1, SVOP, PSD3, NFKBIA, BRD2, SDHA, RAB3GAP2, ENSG00000232498, CENPB, NDUFAF6, ENSG00000171714, ENSG00000260742, FCGRT, ENSG00000203706, ENSG00000256356, GALNTL5,
PTCD3, MRPS18B, SERBP1, CALN1, MRPS30-DT, AC131211.1, KBTBD2, DIXDC1, ENSG00000236877, ENSG00000237053, PIEZO2, TAB1, SLC22A23, PPP2CA, MPHOSPH6, ENOX1, CSNK1D, ENSG00000279971, AL591848.3, SUGP2, TRMT10A, RN7SL141P, SCML1, SLC66A2, MVK,
RGS7, ID2-AS1, GNA12, OR2B6, SCAMP2, TMEM132E-DT, VAPA, CHN1, KIRREL2, NIPA2, TMEM232, Z93241.1, FSTL4, PRKN, ENSG00000254979, AL449266.1, NAA60, CSNK2A1, ENSG00000279628, AC112236.2, POU2AF2, RAB27A, BOD1L1, COCH, TMC2,
ASTL, SEMA3B, ENSG00000233891, UCHL1-DT, ENSG00000269473, BMX, PSMD12, PSMB9, ALKBH3, LINC02981, PEMT, NBR1, EIF2AK4, COL21A1, WEE2-AS1, SOWAHB, AL136376.1, LOC102723971, AC022167.2, ITGB1BP1, RPL27P12, AK6, TRBV26, MYO1B, ENSG00000238022,
LOXL1, RNU5E-4P, KCNJ16, CAMK2A, ENSG00000231827, ENSG00000240132, PRR3, CSDE1, ENSG00000264527, ENSG00000120341, ENSG00000124224, JAZF1, IGHV7-81, VIM, DPF3, HYCC1, ENSG00000224936, ENSG00000264659, ADCY4, TCF20, SDR16C6P, NDUFB2, U91324.1, RN7SL417P, SCN1A,
AP003119.1, TPH2, ATP6AP2, LINC02623, AC134043.2, RAB7A, MTBP, SNORA30B, YIF1A, ZNF777, CNOT3, AL162400.1, TMEM184B, AC009127.1, LOC102724019, BRINP2, RNF186, RPLP2, HECTD3, TNS1, XXYLT1, DDX50, IFI30, ENSG00000253666, KLHL21,
CRYGS, SLC6A16, ZNF155, CTBP2, POPDC3, DBP, RMP24, ARPC3, USP4, SNORA84, PRPH, ZRSR2, MEN1, ENSG00000279221, ENSG00000256237, CPA1, ZEB1-AS1, LINC01681, FAM86C1P, FKBP10, FAM219A, TXNDC17, ENSG00000279757, DCLRE1A, ENSG00000266904,
OR10R1P, KPNB1, ARL2, ENSG00000251675, ENSG00000250771, ZSWIM9, KRTAP4-8, OXR1, DDX47, FSBP, DGKG, OR52E3P, ENSG00000235746, SEPTIN11, RPL31P58, PARP9, AC122719.2, ENSG00000259251, ENSG00000251301, EVC2, SPTBN1, AC100847.1, PCDHAC2, TOR4A, KIF2A,
VXN, ENSG00000283299, ENSG00000271086, TVP23A, PLCB2, FEM1A, RNA5SP324, MYOM2, SNORD46, ATAD1, ZNF721, IFNA1, TARS1, ZNF20, ATP1A4, AUP1, ENSG00000250906, CAPRIN1, SF3B2, ACE, C2CD2L, AL359710.1, SNTG2, ENSG00000275227, ENSG00000213204,
PPIAP68, APRT, NEFH, IQCH, LINC01915, COL5A1, PSMD10, USP35, NUTM2B-AS1, C7orf25, ENSG00000230658, LOC107985532, ENSG00000266802, AC048341.2, TIMM10, AL138895.1, FBXW10B, ZNF630, OR6C70, KCNJ2, ATP6V0D2, MTND2P17, CRY2, ENSG00000206145, PIK3CD-AS2,
GTF2A1-AS1, RNU6-433P, IGSF8, SRSF2P1, LOC124900430, SNORD45C, C1QTNF7, RALY, SH3GLB1, MYEOV, P3H1, KIAA2013, ENSG00000252011, ZNF292, FAM53B-AS1, TMEM115, KBTBD8, LOC124900243, ENSG00000232489, EMC7, TRBV6-4, RGSL1, SMIM29-AS1, ENSG00000279983, PPP1R15A,
ENSG00000204110, ENSG00000214035, NFATC4, CEP19, HAGLR, CEP112, ZHX1-C8orf76, XKR4, CREM, AC012186.2, ENPP3, ENSG00000243810, GNB1L, ENSG00000244479, FBXO10, LINC01775, GCC1, ARHGEF11, MINCR, SLC38A2, SLC25A20, PIAS4, ENSG00000244461, ALB, TRBV29-1,
ISCU, ENSG00000273961, ENSG00000140650, ENSG00000279086, DEPDC5, AVPI1, TUBGCP3, OSBPL9P3, CD46, PCYOX1, FTH1P25, RAF1, ENSG00000225591, E4F1, AL138966.2, FER1L4, IGSF6, RNA5SP279, TMEM259, SLCO2B1, KCNQ2, AC080129.1, HNRNPA1P27, TM7SF2, PHLPP2,
SNRPD3, STARD9, UBQLN1, SHANK2-AS3, HOXA6, TFG, ENSG00000273184, ENSG00000271857, IL18, MFSD12, NQO2, MYL5, RN7SKP179, TRIAP1, TBC1D5, MPDZ, SLC22A2, RPSAP16, MGAT5, AC003102.1, VCF1, RNA5SP89, CENPO, YWHAH-AS1, CLCN7,
NECAB2, RBPJ, MOB3B, ZC2HC1C, CD302, DCDC2B, LINS1, AP001486.2, ENSG00000238221, ST6GAL1, PSMA6, CASTOR3P, KRTAP4-16, ZNF460-AS1, IKZF1, FBXO8, AP006621.1, AVL9, LAMA5, UNKL, CAPN15, A2M-AS1, ENSG00000279069, AC009271.1, ZNF33A,
CTNNA1, RABGGTB, SGK1, ENSG00000237352, OPA1, ENSG00000236939, AC133552.5, CLTB, TIMM13, ZDHHC1, FAAP24, PAN2, AL135908.1, RBBP8, RBM14-RBM4, ARHGAP45, ZNF524, WBP4, ENSG00000223797, AL135910.1, LINC02236, TIMM9, LOC124900463, BRD8, TMEM214,
SNHG1, LDB3, VAPB, ENSG00000270492, CIAO3, RPSAP38, AL031665.2, UNC5B, IQCF5, RNU2-2, KLHL33, TP73, CALHM2, SLC25A24, ENSG00000215480, SAMD15, AL357052.1, ENSG00000260352, PPP1R10, ZDHHC12, RAD21, ITIH4, PACRGL, PIK3CD, RPS6P22,
PHC2, LILRB1, CHCHD1, KLHDC8A, WAPL, AC005046.1, PHF1, AOX2P, HTR3E-AS1, LYPLA1, RANBP2, MANEAL, ASIC2, AADACL4, MTO1, TRPT1, AZGP1P1, EIF2S2, LOC124903670, NEURL4, PURA, H2AZ2, IFIT2, AC096920.1, TTC24,
PSMB6, AP3B1, RNU6-883P, CADPS, CRACR2B, CHAD, ENSG00000213033, ENSG00000229017, SRCAP, TMEM184C, ENSG00000265743, MICOS10, GRHL3, CABLES2, CDC42BPB, EXOSC8, ZACN, ENSG00000280138, KLK10, MIR589, ETV6, MSMP, AC135279.4, MIR4692, CDRT15P3,
ENSG00000236643, FRG2GP, RNU4-38P, R3HDM1, CTNNB1, SLC25A32, ENSG00000277013, AC090630.1, SIPA1L1, LOC101929408, DAB1-AS1, ENSG00000267452, MIR515-2, PLCXD1, ENSG00000180803, STX18, SPART, LINC00354, ENSG00000278055, ATP6V0E2-AS1, ERFE, COPB1, SNORD30, SP4, ENSG00000238061,
SLC38A8, VGLL4, RNU6-668P, ENSG00000259577, KRTAP5-3, ZSCAN5A, PLXNC1, RPL21P104, SLC11A2, LPCAT4, AC068234.3, ENSG00000279693, ENSG00000263312, EEPD1, AP1AR, MIR4672, AC007728.3, CCDC141, AL391262.1, AL512785.1, TMEM129, UGT2A3P7, HOXD12, SCML2, SELPLG,
RNU5F-1, ARHGAP22, AP003680.1, UBC, ACLY, CCNJ, AQP7, KLK11, AC022916.4, LRR1, CNIH2, MED4, TMEM30A-DT, AC068987.1, KNL1, IGLV4-69, AC138956.2, ENSG00000256637, MECP2, FAM120AOS, KALRN, DNAJC14, ZIC2, ENSG00000255819, AL359921.2,
ZFHX4, FDX2, SERF2, LGI1, SNORD20, LNC-LBCS, ODAD4, PDGFA, ENSG00000267144, ENSG00000274114, PCDH7, ENSG00000251521, AC004801.6, CIBAR2, OR10J8P, ENSG00000229386, HK1, ENSG00000262408, IAH1, ENSG00000236053, CCDC149, PSTK, PRKACA, COL9A3, PTK2,
AC005616.1, CCKBR, ENSG00000270249, RAB6A, C9orf78, LINC01555, ENSG00000283097, ENSG00000255234, ENSG00000242242, AP001267.4, AC010247.2, ENSG00000277583, ENSG00000251638, TRABD, HCG27, ELOVL1, MCC, RN7SL756P, CD3D, RUFY4, RNA5SP138, STAM-DT, ENSG00000226789, ENSG00000250750, TLCD5,
CNTLN, DKC1, LINC01231, NXPE1, COX19, SBDS, MAGI3, H4C8, STOX2, LINC01826, ENSG00000228393, ENSG00000236681, PABPC1, CFAP410, BRIX1P1, SORL1-AS1, TSR3, WWP1, OR6K4P, AHI1, TEPSIN, TGDS, LINC00869, ENSG00000263370, LINC00957,
ENSG00000260526, ARFIP2, SPATA7, EFHD1, ARPIN-AP3S2, AP3B2, TNFSF8, ENSG00000271711, TIMM22, PLLP, IPO4, NEK11, RNU6-1161P, PLGRKT, RNA5SP419, NEK8, LINC00173, H1-1, UPK3B, CYP1B1-AS1, AC013549.3, ARHGAP8, AC137590.2, ENSG00000230482, TNNT1,
ENSG00000280904, PARP14, WTAP, BPNT1, GDPD2, RNA5SP467, LINC02418, CHIA, PLEKHA7, COG2, AL139246.5, CBR3-AS1, ENSG00000272969, BEND3P2, PDIA5, ENSG00000248117, AC007849.1, MTARC2, CD63-AS1, LRRC71, LOC124900637, FGF9, LOC124906145, RPS15AP32, RN7SL370P,
LONRF2, PRCD, NUP98, EIF4E, UCHL3, SAMD4B, RNU7-56P, SNX1, SNAP29, ZPLD2P, TMEM100, WDR5B, CTPS1, FRMD3, ANKRD6, KRTAP1-5, ELAVL4, SLCO4A1-AS1, LLGL2, CLEC1A, RNA5SP304, LOC100507562, AC020551.1, ENSG00000246250, C1QTNF3,
LTAP1, AC079942.1, LOC112268252, ZMAT3, CD160, SNORA2B, NWD1, GCNT2, FMNL1-AS1, AL161938.1, KCNJ11, NUDT22, AC022509.4, ENSG00000279179, LOC124900498, GPSM3, NUP62, ENSG00000227589, ENSG00000236318, SETX, MT-ND2, DOK3, EEF1A1P28, CDK5RAP3, NSMCE1-DT,
MIR125B1, KLHL7, PRODHLP, TAF13, IGF2BP1, SUPT4H1, FKRP, SDK1, AC022874.1, STX6, GAS5, TH2LCRR, AC016257.1, TP53TG1, USP7-AS1, RHOBTB1, SHOC1, LOC105372710, WDR1, BIN3, ENSG00000279591, GSTA12P, IFT140, LINC02408, PHB1,
LINC01856, SCN3A, TUBA1C, SCNN1A, GZMB, ENPP7P3, ANKEF1, ENSG00000214027, BTN1A1, AC147651.3, VEZF1, NCAPG2, ENSG00000223478, ENSG00000280367, TIMELESS, MT-TF, ENSG00000228078, AC092168.1, PNPO, ENSG00000267110, TTC28, ENSG00000280320, ENSG00000279054, FBXO6, AP000911.1,
LILRB4, LMLN, LRWD1, AL157931.2, INSL6, FN1, LINC02389, LOC105372725, SEMA3G, OR6C68, DMRTA1, LTB4R, SLC44A1, CHL1, FMN1, ALDH1A2, ENSG00000197536, ABCA8, ENSG00000258048, POLM, IQGAP3, SNAI1, NUDT9, ENSG00000275359, ANLN,
SLC12A9, NLK, CREBRF, RNU6-456P, CLDN22, ZNF580, SYNGAP1, ENSG00000265818, KLHL36, TAF1, PRNP, ENSG00000231764, TMEM187, XPO6, FBXO41, SLC4A2, ALCAM, RBM8A, DNM3, IGHV6-1, CD320, UBR4, RNA5SP21, AC124283.1, TAAR5,
PDK2, AC007656.2, MFRP, FTX, MED7, ENSG00000268153, RPS2P20, IER5, ENSG00000267228, IL38, HSPA9, AC015936.2, LINC02723, PPM1K-DT, GPR39, CHRAC1, MIR4508, IL21R, MYO1H, RNVU1-31, NEU1, IGLV1-51, MIR4453HG, RNA5SP181, ARPC2,
C5orf22, RNA5SP420, TXNRD3, SNORD12C, AMH, RN7SL446P, ENSG00000279459, SLC16A14, CETP, ENSG00000244422, JAKMIP2, GALC, AL031985.3, SEC22B, USP28, ENSG00000235785, TBC1D2B, ENSG00000238018, DNM1, LINC02210, RTL9, SMAD7, DENND5B, LAX1, AL356310.1,
MARCHF10-DT, ZNF615, SLC22A8, POU2F3, SLC1A1, KIF3B, SIKE1, DELE1, CLPB, ENSG00000266885, AC010401.2, RPL12, RN7SL507P, MTATP6P16, MSH3, ZHX3, TUBA4B, LOC101927993, DOLPP1, MUC6, FAM241B, LINC00665, RN7SL719P, ENSG00000254213, LARGE1,
CCDC110, SPAG16, ZNF790, ENSG00000204121, E2F7, ENSG00000151327, MIR185, LINC00393, MNX1, DNAJC1, AATF, DUTP6, CHMP3, TNXB, CRAT37, CLOCK, DCLK2, KIF22, AC092828.1, SNORD17, FASTKD4, ADAT2, RPL23AP6, DYNLT2B, SNORD115-32,
SCPEP1, CCDC190, AKAP1-DT, TRAF4, ELP2, BCO2, FIZ1, PLEKHA3, ZNF577, PRRC2B, GTF2IRD1, SNORD42B, ENSG00000225018, RNU4ATAC12P, DMWD, MAPKAP1, MIR4531, ENSG00000230243, NHERF2, LOC400622, AIRIM, ENSG00000224896, DNAJC25, TGOLN2, LINC02715,
PTPRM, SNX2, ENSG00000277599, MUCL1, ENSG00000227313, AL358075.1, HNRNPKP1, ZNF783, ATG7, AC104984.1, AC096536.2, CCDC30, HIF3A, PTPRD-DT, MED28, AP2A2, MATR3, RMND5A, PVT1, ENSG00000256448, LINC02226, WDR83OS, TMEM176B, CCDC126, ENSG00000226822,
ZSCAN5A-AS1, POLE4P1, NTRK2, RSRP1, AC064836.3, EFTUD2, MAPK1, OVOS2P, FAHD1, FZD5, BBS10, WARS2, LAPTM4B, TECPR1, NAGS, CLDN15, ENSG00000250299, SMDT1, MT-ND6, FARP1-AS1, LSP1, ZNF614, ENSG00000250984, ABI3BP, NMRAL2P,
ENSG00000186448, PRPF38B, PDE4DIP, RASA4B, ENSG00000248184, SF3A2, MIR4787, ENSG00000233730, PCNX2, DNER, TSPAN13, UQCC4, ADK, ZNF436, FBH1, DNAH5, GPR137C, VEPH1, ACTL10, GRK1, KDM1A, SLC2A1-DT, NTAQ1, ARPIN, CEP57L1,
STAT5B, PPM1AP1, PITPNA, ENSG00000241932, TTC29, HMGCS1, ENSG00000258230, AC074099.1, RPL12P45, PTCH1, ENSG00000263862, APBA2, GOLGA5, ISL1, ENSG00000232202, OCIAD1, SLFNL1, ENSG00000279218, GTF2F2, FIP1L1, CCDC162P, CALHM1, JUND, TRBC2, ZNF93,
EDF1, AC022081.1, ENSG00000260131, C9orf163, ENSG00000221990, ENSG00000263884, TMED9, DENND2A, SPEF2, WDFY2, ZNF7, VLDLR, CEBPB-AS1, RNF187, ENSG00000238279, PSMB8, DUS2, NSUN6, ZNF550, FBXL12, GUSBP11, SMURF2, ENSG00000233806, PDGFC, ESR1,
KLHL10, AL021578.1, ALG1L2, CYTH2, CCDC50, WDR62, NLRP4, GALNS, RABL6, SLC24A3-AS1, LOXL1-AS1, NPLOC4, LRRC46, NOL11, ENSG00000279049, VIPAS39, COPS7A, CRISPLD2, ZNF177, EIF4A3, FAM217B, LRIG2, BTG3-AS1, FAN1, RNU2-56P,
MIF, UBR2, SNHG32, G3BP2, IDH3A, COX8A, USP38, TTYH1, TNNT2, CAV1, ENSG00000261202, ERMN, AC044839.2, PPARGC1A, MBD2, LRBA, NOTUM, ENSG00000233058, ERP29, EIF5AP2, CRTC3, ENSG00000269014, NOLC1, L3MBTL3, CARD19,
C1RL, SEC14L5, SCTR, EMILIN1, BIN1, METTL2A, ENSG00000261130, ENSG00000279160, GDAP1, NRSN2, ZNF747, AC007347.1, NXF1, FCHO2, TGFBR3L, TBC1D24, TEX10, UBE2QL1, ENSG00000233109, DGAT1, RCN3, ENSG00000278918, LINC01739, TMEM135, PIKFYVE,
NACA4P, SYNPR-AS1, RNA5SP168, TAF10, ENSG00000270705, ENSG00000229647, PEX11B, CRABP2, SRSF1, FUBP1, ENSG00000259910, MIR760, GPHN, TK1, MED11, NUP58, FHL1P1, TCAIM, ZNF253, PLEKHH1, BICRAL, AP001619.1, KCTD19, PRLH, AC025810.1,
AC130710.1, ERP44, TCF7L2, MIR6077, LOC112268198, IFT70A, RPL21P40, TMEM145, NBPF15, LINC02112, DOCK9, C19orf53, XIRP2, CLPTM1L, MIR4772, AC005920.3, MIR2113HG, NARS2, ENSG00000225510, CUTA, FRG1, FUT3, CCDC91, TRIM69, AC254633.1,
KIAA0232, RGS2, SQLE-DT, CYP46A1, TRGV9, RN7SL32P, CHD3, BCRP8, LINC02352, RPL31P24, MT-ND5, HSPBAP1, ENSG00000234690, TBC1D22A, ALKBH7, DOLK, PEA15, METTL14-DT, NUDT21, PHC3, LINC01392, PCBD1, MAFF, ENSG00000281311, BEX2,
ENSG00000213882, FIGN, SHC2, ENSG00000262470, CALM2, XRRA1, BX284656.2, RNU6-417P, ITLN1, RABGAP1, TOMM40L, ANKRD13A, SNORD54, GGH, AC083880.1, KCNQ4, LINC00229, FAM13A, ENSG00000273015, NRROS, MICA, RPS7P5, AL589923.1, CYB5D1, WDR74,
ENSG00000227141, AC005828.4, SSH3, TANGO2, EGFR, EMC3, CCT5, ENSG00000224080, ITGB2-AS1, CDKN2B-AS1, EID1, HSPA8, AC008067.1, CECR3, C17orf75, MAP3K14, MIR203A, AP000769.2, TXN2, ATG4B, UBE2D4, PHF23, CERK, FRG1-DT, ENSG00000224579,
GTF2A1, TAX1BP1, LINC01258, CLU, ZMYND11, ENSG00000267623, LINC01505, IGLV6-57, UBXN2B, ENSG00000279930, ANKRA2, MAFG-AS1, MMP12, FAM53A, ZNF8-DT, ACSS1, SIAH2, CCDC24, AC012213.4, ST3GAL4, SFPQ, AC006115.1, ENSG00000267477, RNF139-DT, LOC105377543,
LUCAT1, ENSG00000236646, LEF1, CPVL-AS2, KANK1, PEX3, H4C16, PPP1R16B, HMGA2-AS1, CFAP58-DT, RPL27A, LAMP1, RNF138, SMARCC1, ENSG00000280122, RN7SL371P, MYDGF, FAM222A, C8orf44, MAPT, SPRR3, AC090948.1, NR4A1, STK32C, KLHL22,
LINC02002, C10orf88, LARGE2, SCAMP1-AS1, MIR3681HG, FRY, LPAR5, CYB561D2, UBOX5-AS1, MAP4, ONECUT2, SPAG1, COG1, RALGDS, RRAGB, TMEM52, CD3G, VN1R51P, CAMKMT, SEMA7A, GAD1, NRAV, SELENOF, RCHY1, ENSG00000270842,
USF2, DDX11-AS1, FAM47E, CHRNG, ZC3H12A, CPEB4, MIRLET7A1HG, LINC01902, AC121154.1, AC139149.1, MDGA2, ENSG00000225978, SLC7A11, ALDH4A1, AC245884.1, CHCT1, ARMC6, RAD23B, MTATP6P1, BAZ1B, MYBPC2, DLX2, ENSG00000226074, AC100836.1, ENSG00000258278,
GOLM2, NOL3, KY, ENSG00000249679, ENSG00000242163, SLC2A4RG, BOD1, RSPH14, PRCP, AC020911.1, VGF, FGF10, COL17A1, UBE2M, AL662844.3, TMEM186, AL133410.1, ENSG00000280096, NAT14, HABP2, GALNT7-DT, NRM, AC092953.2, ENSG00000175170, AC005324.5,
ENSG00000235010, SEMA6C, AC092376.2, RPL30P9, ENSG00000255198, PCSK2, AC008885.2, ENSG00000213160, CCM2L, ENSG00000268061, ENSG00000258655, PCMTD2, TIPIN, WDR83, AL138995.1, GGNBP2, NXT2, HDDC3, FGD2, FCMR, AL139002.1, NUDT15, LINC01778, DDB1, ENSG00000253852,
ENSG00000215483, RBM33-DT, PLA2G4C, OTUD6B-AS1, ENSG00000226539, JARID2, ENSG00000228670, UVSSA, ZNF738, PKD1L2, TIGD4, INSM1, ENSG00000215221, MIR6075, AC010511.1, ENSG00000279931, H3P15, SLC37A4, ENSG00000260342, ZNF74, OBSCN, RPS8P9, CA8, MICU2, CYP39A1,
AC073964.1, TSPAN6, SCYL3, HMGN1P10, MIR5683, FSD1, SLFN5, ENSG00000272679, TMEM158, SYT1, PTMA, RGL3, VCP, NUP153, NRIP3, ENSG00000266959, ENSG00000271849, MIR4474, ANKRD52, AC091212.1, MRPL1, ENSG00000236617, TEDC1, MFAP2, CHFR,
ILDR1, SFTPB, IGHV3-36, ENSG00000223473, AC034102.7, YJU2B, RPS3AP46, RPS15AP12, PPP1R12C, ENTREP2, ZNF277-AS1, ENSG00000283367, MTURN, ZNF770, ENSG00000244039, CTSC, AC009227.2, AEBP2, AC093821.1, RFX1, NAXD, ARHGEF2, LOC100420325, ANK3, ENSG00000279126,
LRRC3B, VPS9D1-AS1, KCNG3, ANAPC5, BUD23, ANKRD42, ENPP4, GPR179, RPA3, ENSG00000146147, SLC38A5, AC100786.2, KCNK12, PPP2R5A, AC009133.4, ENSG00000230138, SIT1, ZAR1L, SMTNL2, ENSG00000215448, GOLGA8A, AC114939.1, ENSG00000245468, BIRC2, ENSG00000223624
